# DIHYDROTESTOSTERONE

Organism: Homo sapiens
Source: DGIdb

Targets (5):
- AR (androgen receptor): NCI, TTD
- BGLAP (bone gamma-carboxyglutamate protein): NCI
- CHAT (choline O-acetyltransferase): NCI
- FOLH1 (folate hydrolase 1): NCI
- KCNA5 (potassium voltage-gated channel subfamily A member 5): NCI
